# Abnormal Fertilization MP:0005410

Organism: Mus musculus
Source: Enrichr library MGI Mammalian Phenotype Level 4 2024
Set type: genes associated with a phenotype
Resource: http://www.informatics.jax.org/

Genes (10):
Cd46, Serpina5, Nos2, Ube2j1, Atp8b3, DEFB119, Adcy10, B4galt1, Prm2, Prm1
